Solenopsis xyloni: curated Gene Ontology annotations
Source: UniProt-GOA
Evidence codes: ISS sequence or structural similarity

social behavior (biological process, GO:0035176)
- Gp-9 (Pheromone-binding protein Gp-9): involved in, ISS

extracellular region (cellular component, GO:0005576)
- Gp-9: located in, ISS
